GO term: magnesium-protoporphyrin IX monomethyl ester (oxidative) cyclase activity
Species: Arabidopsis thaliana
Database: Gene Ontology annotations
Description: Catalysis of the reaction: magnesium protoporphyrin IX 13-monomethyl ester + 3 NADPH + 3 H+ + 3 O2 = divinylprotochlorophyllide + 3 NADP+ + 5 H2O.
Identifier: GO:0048529
Parent terms: is a oxidoreductase activity, acting on paired donors, with incorporation or reduction of molecular oxygen, NAD(P)H as one donor, and incorporation of one atom of oxygen
Aspect: molecular function
Evidence codes: IBA biological aspect of ancestor; IEA electronic annotation; IMP mutant phenotype; NAS non-traceable author statement

Genes annotated directly (2):
- CRD1 (dicarboxylate diiron protein, putative (Crd1)): enables, IMP PMID:14673103; NAS PMID:15632054; IEA; IBA
- EMB3143 (YCF54): enables, IMP PMID:29443418
